GO term: deoxyribonuclease I activity
Species: Escherichia coli K-12
Database: Gene Ontology annotations
Description: Catalysis of the endonucleolytic cleavage of DNA to 5'-phosphodinucleotide and 5'-phosphooligonucleotide end products.
Identifier: GO:0004530
Parent terms: is a DNA endonuclease activity, producing 5'-phosphomonoesters
Aspect: molecular function
Evidence codes: IEA electronic annotation

Genes annotated directly (1):
- endA (DNA-specific endonuclease I): enables, IEA
